Gene list: pronephric nephron development (GO:0039019)
Species: Danio rerio
Database: FishEnrichr library GO Biological Process 2018
Set type: genes annotated to a Gene Ontology biological process

Genes (15):
cd2ap, foxc1a, kirrel2, mafba, magi2a, mecom, nphs1, nphs2, p4htmb, rbpja, rbpjb, sec61a1a, tmem234, usp40, wt1a
